Organism: Homo sapiens
Source: Harmonizome dataset Sanger Dependency Map Cancer Cell Line Proteomics
Set type: cell line
Association: gene-cell line associations by differential expression of genes across cell lines
Measurement: protein expression by mass spectrometry

Higher abundance (98):
ABCC5, ADAM15, AHNAK2, ANKHD1, ARHGAP21, ARHGEF11, AVIL, BUB1B, C1orf116, CCNY, CENPE, CEP131, CHMP6, CNOT10, COG1, COL17A1, CRAT, CRNKL1, CSNK1A1, CSNK1D, DAAM1, DCXR, DHPS, DNTTIP1, DPPA4,
ENGASE, EVPL, EXOC2, FAM117B, FAM120A, FDXR, FMR1, GEMIN4, GLUD1, GTF3C5, HEXIM1, HMCES, HNF1A, IGHG3, INA, INF2, INTS3, ITGA6, ITGB4, KHNYN, KIAA1217, KRT13, KRT14, KRT4, KRT5,
L2HGDH, LCLAT1, LOC105375028, LONP2, LPCAT4, MBP, MCU, MRPL10, MSL1, MTA1, MTFP1, MYO15A, NCK2, NEO1, NOP9, NUF2, NUMA1, PDE3A, PISD, PKP3, PLIN2, PLSCR3, POLR2A, PPM1F, PPP1R10,
PRIM1, PRKAR2B, QSER1, RNF169, RNF185, SCEL, SENP3, SLC3A2, SLC7A5, SPG7, SPTLC1, SRGAP2, TELO2, TGM1, TGM3, TXNIP, UFL1, VAMP5, VCAM1, WDHD1, ZCCHC8, ZMYND8, ZNF598

Lower abundance (99):
- NAMPT (nicotinamide phosphoribosyltransferase)
- PEX3 (peroxisomal biogenesis factor 3)
- REXO2 (RNA exonuclease 2)
- DTX3L (deltex E3 ubiquitin ligase 3L)
- CYP51A1 (cytochrome P450 family 51 subfamily A member 1)
- UBE2J1 (ubiquitin conjugating enzyme E2 J1)
- AMPD2 (adenosine monophosphate deaminase 2)
- PHC2 (polyhomeotic homolog 2)
- HINT1 (histidine triad nucleotide binding protein 1)
- TUBB3 (tubulin beta 3 class III)
- HIP1 (huntingtin interacting protein 1)
- RNF168 (ring finger protein 168)
- HYPK (huntingtin interacting protein K)
- ARHGEF12 (Rho guanine nucleotide exchange factor 12)
- SCRIB (scribble planar cell polarity protein)
- TBK1 (TANK binding kinase 1)
- KIN (Kin17 DNA and RNA binding protein)
- ABI2 (abl interactor 2)
- MYO1F (myosin IF)
- BRCC3 (BRCA1/BRCA2-containing complex subunit 3)
- STK38 (serine/threonine kinase 38)
- CYCS (cytochrome c, somatic)
- PIK3C3 (phosphatidylinositol 3-kinase catalytic subunit type 3)
- TES (testin LIM domain protein)
- TUB (TUB bipartite transcription factor)
- HNRNPAB (heterogeneous nuclear ribonucleoprotein A/B)
- ANKMY2 (ankyrin repeat and MYND domain containing 2)
- GCC2 (GRIP and coiled-coil domain containing 2)
- C19orf47 (chromosome 19 open reading frame 47)
- CHMP2B (charged multivesicular body protein 2B)
- MDP1 (magnesium dependent phosphatase 1)
- PANK4 (pantothenate kinase 4 (inactive))
- MVD (mevalonate diphosphate decarboxylase)
- FIS1 (fission, mitochondrial 1)
- VPS26B (VPS26 retromer complex component B)
- LAMB1 (laminin subunit beta 1)
- TIGAR (TP53 induced glycolysis regulatory phosphatase)
- VPS28 (VPS28 subunit of ESCRT-I)
- AGPAT5 (1-acylglycerol-3-phosphate O-acyltransferase 5)
- PAPSS2 (3'-phosphoadenosine 5'-phosphosulfate synthase 2)
- PPIL3 (peptidylprolyl isomerase like 3)
- DBN1 (drebrin 1)
- ACBD6 (acyl-CoA binding domain containing 6)
- ITGB5 (integrin subunit beta 5)
- PPFIBP1 (PPFIB scaffold protein 1)
- R3HCC1 (R3H domain and coiled-coil containing 1)
- SRFBP1 (serum response factor binding protein 1)
- AXL (AXL receptor tyrosine kinase)
- HINT2 (histidine triad nucleotide binding protein 2)
- HSPG2 (heparan sulfate proteoglycan 2)
- RNF5 (ring finger protein 5)
- DDA1 (DET1 and DDB1 associated 1)
- HSDL1 (hydroxysteroid dehydrogenase like 1)
- CD81 (CD81 molecule)
- ESRRB (estrogen related receptor beta)
- FSAF1 (40S small subunit processome assembly factor 1)
- YWHAG (tyrosine 3-monooxygenase/tryptophan 5-monooxygenase activation protein gamma)
- SF3B5 (splicing factor 3b subunit 5)
- INTS9 (integrator complex subunit 9)
- GPKOW (G-patch domain and KOW motifs)
- LZIC (leucine zipper and CTNNBIP1 domain containing)
- SOD1 (superoxide dismutase 1)
- MYO7A (myosin VIIA)
- ACTR10 (actin related protein 10)
- PTBP2 (polypyrimidine tract binding protein 2)
- GMFB (glia maturation factor beta)
- SETMAR (SET and mariner transposase domain methyltransferase)
- RABEP1 (rabaptin, RAB GTPase binding effector protein 1)
- ARID1B (AT-rich interaction domain 1B)
- SMYD5 (SMYD family member 5)
- CFL1 (cofilin 1)
- PPP1R2 (protein phosphatase 1 regulatory inhibitor subunit 2)
- TOMM6 (translocase of outer mitochondrial membrane 6)
- MAN1B1 (mannosidase alpha class 1B member 1)
- PLAG1 (PLAG1 zinc finger)
- NTF3 (neurotrophin 3)
- ECT2 (epithelial cell transforming 2)
- MIER1 (MIER1 transcriptional regulator)
- SMAP2 (small ArfGAP2)
- HSPA8 (heat shock protein family A (Hsp70) member 8)
- DLD (dihydrolipoamide dehydrogenase)
- LPAR1 (lysophosphatidic acid receptor 1)
- RBM45 (RNA binding motif protein 45)
- AK1 (adenylate kinase 1)
- RNPC3 (RNA binding region (RNP1, RRM) containing 3)
- LOC105373961
- ILK (integrin linked kinase)
- DYSF (dysferlin)
- THUMPD3 (THUMP domain 3 tRNA guanosine methyltransferase)
- PDCD2L (programmed cell death 2 like)
- MARCKSL1 (MARCKS like 1)
- PHPT1 (phosphohistidine phosphatase 1)
- PPP1R12BP1 (protein phosphatase 1 regulatory subunit 12B pseudogene 1)
- UFC1 (ubiquitin-fold modifier conjugating enzyme 1)
- DCP1A (decapping mRNA 1A)
- ARMC8 (armadillo repeat containing 8)
- PDAP1 (PDGFA associated protein 1)
- HSPE1 (heat shock protein family E (Hsp10) member 1)
- NPM1 (nucleophosmin 1)

Gene set: TE-15
cell line derived from Esophageal Squamous Cell Carcinoma Tumour (Cell Model Passports, SIDM00249)
Link: https://cellmodelpassports.sanger.ac.uk/passports/SIDM00249
